# Stargardt's disease

Organism: Homo sapiens
Source: DisGeNET, all sources
Class: Disease or Syndrome

Score 0.3 or more (6):
ABCA4 ELOVL4 CNGB3 PRPH2 PROM1 ITIH2

Score below 0.1, mostly text-mined (39):
ABCG2 PLXNA2 ERG GNAT2 RPGR TST CRB1 AAVS1 AMD1 AMD1P2 CFTR CLN3 CRX DPYD DPYS FANCF GNAZ GRM6 GUCY2D CFH MPO PDE6B PPT1 PRPH RBP4
RHO RPE SULT2A1 BEST1 ZAP70 USP9X NR2E3 AKR1A1 PNPLA6 CILK1 RDH8 SENP7 NYX PCARE

UMLS: C0271093
